Cul4B-RING E3 ubiquitin ligase complex
Homo sapiens, Gene Ontology annotations

A ubiquitin ligase complex in which a cullin from the Cul4B subfamily and a RING domain protein form the catalytic core; substrate specificity is conferred by unknown subunits.

Identifier: GO:0031465
Synonyms: cullin-RING ligase 4B
Parent terms: is a Cul4-RING E3 ubiquitin ligase complex
Aspect: cellular component
Evidence codes: IBA biological aspect of ancestor; IDA direct assay; IEA electronic annotation; IPI physical interaction; NAS non-traceable author statement

Genes annotated directly (23):
- WDR77 (WD repeat domain 77): part of, IEA
- DCAF12 (DDB1 and CUL4 associated factor 12): part of, NAS PMID:16949367
- DCAF10 (DDB1 and CUL4 associated factor 10): part of, NAS PMID:33898171
- DCAF8 (DDB1 and CUL4 associated factor 8): part of, NAS PMID:16949367
- CUL4B (cullin 4B): part of, NAS PMID:16861906; NAS PMID:16949367; IDA PMID:18794347; IDA PMID:21628527; 12 more
- DCAF13 (DDB1 and CUL4 associated factor 13): part of, NAS PMID:16949367
- DDB2 (damage specific DNA binding protein 2): part of, IDA PMID:22334663
- DDA1 (DET1 and DDB1 associated 1): part of, NAS PMID:31452512
- DCAF15 (DDB1 and CUL4 associated factor 15): part of, NAS PMID:31452512
- DCAF1 (DDB1 and CUL4 associated factor 1): part of, NAS PMID:34595758
- ERCC8 (ERCC excision repair 8, CSA ubiquitin ligase complex subunit): part of, NAS PMID:22118460
- CRBN (cereblon): part of, NAS PMID:25108355
- DDB1 (damage specific DNA binding protein 1): part of, NAS PMID:16861906; NAS PMID:16949367; IDA PMID:18794347; IDA PMID:21628527; 10 more
- DCAF4 (DDB1 and CUL4 associated factor 4): part of, NAS PMID:30945288
- AMBRA1 (autophagy and beclin 1 regulator 1): part of, NAS PMID:25499913
- WDTC1 (WD and tetratricopeptide repeats 1): part of, IPI PMID:27113764
- DTL (denticleless E3 ubiquitin protein ligase adapter): part of, NAS PMID:16861906; IDA PMID:18794347
- DCAF5 (DDB1 and CUL4 associated factor 5): part of, NAS PMID:29691401
- DCAF7 (DDB1 and CUL4 associated factor 7): part of, NAS PMID:16949367
- RBX1 (ring-box 1): part of, NAS PMID:16861906; NAS PMID:16949367; IDA PMID:18794347; NAS PMID:22118460; 8 more
- DCAF11 (DDB1 and CUL4 associated factor 11): part of, NAS PMID:16949367
- DCAF17 (DDB1 and CUL4 associated factor 17): part of, NAS PMID:16949367
- DCAF16 (DDB1 and CUL4 associated factor 16): part of, NAS PMID:16949367
